small cell carcinoma
Mus musculus, Alliance of Genome Resources disease annotations

A carcinoma that is an undifferentiated neoplasm composed of primitive-appearing cells.

Identifier: DOID:0050685
Synonyms: oat cell carcinoma; oat cell carcinomas; SCCL; SCLC; SCLC1; small cell carcinomas
Parent terms: is a carcinoma
Child terms with annotated genes: lung small cell carcinoma (46); esophagus small cell carcinoma (1)
Evidence codes: IEA electronic annotation

Associated genes (10):
- Chrm3 (cholinergic receptor, muscarinic 3, cardiac): marker via orthology, IEA based on CHRM3 (Hsa)
- Il6 (interleukin 6): marker via orthology, IEA based on IL6 (Hsa)
- Tnfsf10 (tumor necrosis factor (ligand) superfamily, member 10): implicated via orthology, IEA based on TNFSF10 (Hsa)
- Rb1 (RB transcriptional corepressor 1): implicated via orthology, IEA based on RB1 (Hsa)
- Chi3l1 (chitinase 3 like 1): marker via orthology, IEA based on CHI3L1 (Hsa)
- Tert (telomerase reverse transcriptase): implicated via orthology, IEA based on TERT (Hsa)
- Wif1 (Wnt inhibitory factor 1): marker via orthology, IEA based on WIF1 (Hsa)
- Ikzf3 (IKAROS family zinc finger 3): marker via orthology, IEA based on IKZF3 (Hsa)
- Tnf (tumor necrosis factor): marker via orthology, IEA based on TNF (Hsa)
- Nqo1 (NAD(P)H dehydrogenase, quinone 1): implicated via orthology, IEA based on NQO1 (Hsa)

Further genes annotated to more specific terms (47):
- Acvr1b (activin A receptor, type 1B)
- Apoa1 (apolipoprotein A-I)
- Apoc3 (apolipoprotein C-III)
- Atm (ataxia telangiectasia mutated)
- Atrx (ATRX, chromatin remodeler)
- Axin2 (axin 2)
- Bcl2 (B cell leukemia/lymphoma 2)
- Ccnd1 (cyclin D1)
- Cdkn1b (cyclin dependent kinase inhibitor 1B)
- Chrna3 (cholinergic receptor, nicotinic, alpha polypeptide 3)
- Chrna5 (cholinergic receptor, nicotinic, alpha polypeptide 5)
- Chrna9 (cholinergic receptor, nicotinic, alpha polypeptide 9)
- Chrnb4 (cholinergic receptor, nicotinic, beta polypeptide 4)
- Csf1r (colony stimulating factor 1 receptor)
- Cyp24a1 (cytochrome P450, family 24, subfamily a, polypeptide 1)
- Dnmt3b (DNA methyltransferase 3B)
- E2f1 (E2F transcription factor 1)
- Eef2 (eukaryotic translation elongation factor 2)
- Fat1 (FAT atypical cadherin 1)
- Foxa1 (forkhead box A1)
- Grp (gastrin releasing peptide)
- Hbb-b1 (hemoglobin, beta adult major chain)
- Hbb-b2 (hemoglobin, beta adult minor chain)
- Hbb-bh2 (hemoglobin beta, bh2)
- Hbb-bs (hemoglobin, beta adult s chain)
- Hbb-bt (hemoglobin, beta adult t chain)
- Hspa1b (heat shock protein family A (Hsp70) member 1B)
- Itgb1 (integrin beta 1 (fibronectin receptor beta))
- Kdm6a (lysine (K)-specific demethylase 6A)
- Kmt2d (lysine (K)-specific methyltransferase 2D)
- Krt14 (keratin 14)
- Lama3 (laminin, alpha 3)
- Lamb3 (laminin, beta 3)
- Lamc2 (laminin, gamma 2)
- Max (Max protein)
- Mthfr (methylenetetrahydrofolate reductase)
- Mtor (mechanistic target of rapamycin kinase)
- Pbrm1 (polybromo 1)
- Pik3r1 (phosphoinositide-3-kinase regulatory subunit 1)
- Ptk2 (PTK2 protein tyrosine kinase 2)
- Rad52 (RAD52 homolog, DNA repair protein)
- Rarb (retinoic acid receptor, beta)
- Rictor (RPTOR independent companion of MTOR, complex 2)
- Skp2 (S-phase kinase-associated protein 2)
- Trp73 (transformation related protein 73)
- Trpa1 (transient receptor potential cation channel, subfamily A, member 1)
- Xpo5 (exportin 5)
